Relations of Homo sapiens MAP3K9 in curated interaction databases, through Pathway Commons

MAP3K9 interacts with AP2A1 (IntAct/BioGRID) [PMID 32707033]; AP2A2 (IntAct/BioGRID) [PMID 32707033]; AP2M1 (IntAct/BioGRID) [PMID 32707033]; CLINT1 (IntAct/BioGRID) [PMID 32707033]; CLTB (IntAct/BioGRID) [PMID 32707033]; DIRAS3 (BioGRID) [PMID 34079125]; DNAJA3 (IntAct/BioGRID) [PMID 32707033]; DNAJB1 (IntAct/BioGRID) [PMID 32707033]; DNAJB6 (IntAct/BioGRID) [PMID 32707033]; H2BC21 (IntAct/BioGRID) [PMID 30021884]; HPCA (BioGRID) [PMID 33961781, 36736316]; HPCAL1 (IntAct/BioGRID) [PMID 32707033, 36736316]; HSP90AA1 (IntAct/BioGRID) [PMID 22939624, 32707033]; HSP90AB1 (IntAct) [PMID 22939624]; KAT5 (IntAct) [PMID 32814053]; LMO3 (IntAct) [PMID 32814053]; MAGED2 (IntAct/BioGRID) [PMID 32707033]; MAP3K21 (IntAct/BioGRID) [PMID 32707033]; NCS1 (IntAct/BioGRID) [PMID 32707033, 33961781]; PRKCA (IntAct) [PMID 32814053]; RNF123 (BioGRID) [PMID 29676528]; SEPTIN7 (IntAct/BioGRID) [PMID 30021884]; SETDB1 (IntAct) [PMID 32814053]; SFN (IntAct) [PMID 36931259]; SH3RF1 (HPRD) [PMID 14504284].
MAP3K9 interacts with SMURF1 (BioGRID) [PMID 20804422]; STUB1 (IntAct/BioGRID) [PMID 32707033]; VIRMA (BioGRID) [PMID 29507755]; WDR6 (IntAct/BioGRID) [PMID 32707033]; YWHAB (IntAct/BioGRID) [PMID 36931259]; YWHAE (IntAct/BioGRID) [PMID 36931259]; YWHAG (IntAct/BioGRID) [PMID 32814053, 36931259]; YWHAH (IntAct/BioGRID) [PMID 36931259]; YWHAQ (IntAct/BioGRID) [PMID 36931259]; YWHAZ (IntAct/BioGRID) [PMID 36931259].